Organism: Homo sapiens
Source: Harmonizome dataset HMDB Metabolites of Enzymes
Set type: metabolite
Association: protein-metabolite associations by manual literature curation
Measurement: association by literature curation

Genes (34):
- PLB1 (phospholipase B1)
- MOGAT3 (monoacylglycerol O-acyltransferase 3)
- DGAT2 (diacylglycerol O-acyltransferase 2)
- LIPG (lipase G, endothelial type)
- CPT1A (carnitine palmitoyltransferase 1A)
- CPT2 (carnitine palmitoyltransferase 2)
- PNPLA4 (patatin like domain 4, phospholipase and triacylglycerol lipase)
- CES1 (carboxylesterase 1)
- APOA1 (apolipoprotein A1)
- APOE (apolipoprotein E)
- MGLL (monoglyceride lipase)
- CPT1B (carnitine palmitoyltransferase 1B)
- DGAT1 (diacylglycerol O-acyltransferase 1)
- PNLIP (pancreatic lipase)
- PNPLA3 (patatin like domain 3, 1-acylglycerol-3-phosphate O-acyltransferase)
- MOGAT1 (monoacylglycerol O-acyltransferase 1)
- MTTP (microsomal triglyceride transfer protein)
- APOB (apolipoprotein B)
- LIPE (lipase E, hormone sensitive type)
- APOC3 (apolipoprotein C3)
- CETP (cholesteryl ester transfer protein)
- LPL (lipoprotein lipase)
- LIPF (lipase F, gastric type)
- LIPC (lipase C, hepatic type)
- CD36 (CD36 molecule (CD36 blood group))
- LIPA (lipase A, lysosomal acid type)
- CEL (carboxyl ester lipase)
- APOA4 (apolipoprotein A4)
- PNLIPRP2 (pancreatic lipase related protein 2 (gene/pseudogene))
- SLC27A1 (solute carrier family 27 member 1)
- APOA5 (apolipoprotein A5)
- MOGAT2 (monoacylglycerol O-acyltransferase 2)
- PNLIPRP1 (pancreatic lipase related protein 1)
- P4HB (prolyl 4-hydroxylase subunit beta)

Gene list: TG(22:4(7Z,10Z,13Z,16Z)/20:4(8Z,11Z,14Z,17Z)/18:3(9Z,12Z,15Z))
Link: http://www.hmdb.ca/metabolites/HMDB54867
